Organism: Homo sapiens
Source: Enrichr library ProteomicsDB 2020
Set type: proteins with high abundance in a cell line or tissue by mass spectrometry
Resource: https://www.proteomicsdb.org/

Genes (185):
ADAT1, AFAP1L2, AGAP1, AHDC1, AHSG, AJUBA, ALCAM, ANLN, ANXA1, APEX1, ARHGAP39, ASPDH, ATP1A1, BARD1, BCAM, BCL2L12, BCOR, BICD2, C14orf119, CALML3, CAPN1, CASZ1, CAT, CBFA2T2, CBR1,
CCS, CD44, CDH3, CHCHD2, CHN1, CHORDC1, CHURC1, CLDN1, CLDN4, CLTC, COL17A1, COMMD9, COX7B, COX8A, CSE1L, CSPP1, CTNNA1, CTNNAL1, CTNND1, DNAJA1, DNAJA4, DNAJB1, DOLPP1, DPP3, ECPAS,
EEF2, EFHD2, EGFR, EIF3B, EIF4G1, EIF4H, EPC1, EPS8L2, EVI5, EZR, F3, FAAP100, FBXO11, FBXO2, FCER1G, FSCN1, GAPVD1, GLIPR1, GLUL, GMPS, GNG10, GTF2IRD1, HSP90AA1, HSP90AB1, HSP90AB2P,
HSPH1, IGFBP3, IPO5, IPO7, IQGAP1, IRF6, ITGA6, ITGB4, ITGB8, JUP, KCTD12, KDM5A, KDM6A, KIF11, KRT14, KRT17, KRT5, KRT6A, KTN1, LAMB3, LAMC2, LARP6, LATS1, LDHA, LMTK2,
LRRC8E, LYST, MANSC1, MANSC4, MAPRE1, MCTP1, MYO1B, MYOF, NDEL1, NDRG2, NEB, OTUB1, PDLIM1, PGAM1, PHF12, PHF21A, PHLDA2, PKP3, PLCB3, PLXNA2, PNP, POLI, PPL, PPP1R13L, PROM2,
PSENEN, PSMD2, PSME1, PSME2, PTGES, PTGFRN, PYGL, RAC1, RAD23B, REST, RGL2, RPRD1B, S100A2, S100A8, SCAF8, SENP6, SFN, SIK2, SLC3A2, SLC7A5, SLK, SNX14, SNX16, SOD2, SPRR1B,
SREBF2, STARD13, STIP1, SUPT6H, TACSTD2, TAGLN3, TAPBP, TBX3, TMEM33, TNFAIP2, TNPO1, TNRC18, TNRC6C, TNS3, TOMM34, TPCN1, TPD52L2, TRERF1, TRIM16, TRIM4, TSPAN13, TTC21B, TUBB4B, UPP1, URGCP,
USP40, VAPA, VPS35, WNK2, YWHAE, YWHAG, YWHAQ, ZBTB2, ZFPL1, ZNRF2

Gene list: Tongue CAL-27 BTO:0000921 P0001600-1
